Organism: Caenorhabditis elegans
Source: WormEnrichr library GO Biological Process AutoRIF
Set type: genes linked to the term through PubMed papers that mention both

Genes (33):
- cdh-4 (Cadherin-4)
- chst-1 (Carbohydrate sulfotransferase chst-1)
- dgtr-1 (Acyltransferase)
- dpy-21 (Lysine-specific demethylase 9)
- efn-4 (Ephrin-4)
- egl-20 (Protein Wnt)
- gpn-1 (GlyPicaN)
- hse-5 (D-glucuronyl C5-epimerase)
- hst-3.2 (Sulfotransferase domain-containing protein)
- ina-1 (Integrin alpha ina-1)
- lin-35 (Retinoblastoma-like protein homolog lin-35)
- lon-2 (LONg)
- mab-5 (Homeobox protein mab-5)
- mig-13 (Abnormal cell migration protein 13)
- mig-15 (Serine/threonine-protein kinase mig-15)
- mig-5 (Segment polarity protein dishevelled homolog mig-5)
- perm-1 (Epimerase domain-containing protein)
- ptp-3 (Tyrosine-protein phosphatase Lar-like;protein-tyrosine-phosphatase)
- rib-2 (Exostosin-like-3 homolog)
- sax-7 (Fibronectin type-III domain-containing protein;Neuroglian)
- sdn-1 (Syndecan;putative syndecan)
- slt-1 (Slit homolog 1 protein)
- sqv-1 (UDP-glucuronate decarboxylase)
- sqv-5 (Chondroitin sulfate synthase sqv-5;Hexosyltransferase)
- sqv-6 (Xylosyltransferase sqv-6;protein xylosyltransferase)
- sqv-7 (UDP-sugar transporter sqv-7)
- unc-112 (Protein unc-112)
- unc-40 (Netrin receptor unc-40)
- unc-52 (Basement membrane proteoglycan;Basement membrane-specific heparan sulfate proteoglycan core protein;Ig-like domain-containing protein)
- unc-6 (Netrin unc-6)
- unc-97 (LIM domain-containing protein unc-97)
- vab-19 (ANK_REP_REGION domain-containing protein)
- zfp-1 (Zinc finger protein zfp-1)

Gene set: proteoglycan biosynthetic process (GO:0030166)
